Organism: Canis lupus familiaris
Source: Gene Ontology annotations
Aspect: biological process
Evidence codes: IBA biological aspect of ancestor; IEA electronic annotation

Genes annotated directly (1):
- RAD18 (RAD18 E3 ubiquitin protein ligase): involved in, IEA; IBA

Genes annotated directly: involved in, IBA (12):
AKTIP A0A8I3Q523 LOC119863875 LOC111094434 UBE2V1 A0A8I3PGB2 LOC609637 LOC607817 LOC607889 LOC119877539 LOC476784 LOC119868036

Genes annotated directly: involved in, IEA (4):
- UBE2B (ubiquitin conjugating enzyme E2 B)
- BRCA1 (BRCA1 DNA repair associated)
- POLH (DNA polymerase eta)
- MSH2 (mutS homolog 2)

Further genes annotated to more specific terms (18):
- FAAP20 (FA core complex associated protein 20)
- SPRTN (SprT-like N-terminal domain)
- POLK (DNA polymerase kappa)
- VCP (valosin containing protein)
- A0A8I3PW20
- POLE2 (DNA polymerase epsilon 2, accessory subunit)
- MAD2L2 (mitotic arrest deficient 2 like 2)
- PRIMPOL (primase and DNA directed polymerase)
- POLQ (DNA polymerase theta)
- REV3L (REV3 like, DNA directed polymerase zeta catalytic subunit)
- POLDIP2 (DNA polymerase delta interacting protein 2)
- REV1 (REV1 DNA directed polymerase)
- POLI (DNA polymerase iota)
- POLN (DNA polymerase nu)
- PCNA (proliferating cell nuclear antigen)
- POLD3 (DNA polymerase delta 3, accessory subunit)
- DTL (denticleless E3 ubiquitin protein ligase homolog)
- PCLAF (PCNA clamp associated factor)

GO term: DNA damage tolerance
A process that promotes the bypass of single-stranded DNA lesions encountered by DNA polymerases during DNA replication, thereby preventing replication fork stalling and allowing completion of DNA replication without removing the damage.
Identifier: GO:0006301
Synonyms: postreplication DNA repair; postreplication repair
Parent terms: is a DNA metabolic process; is a DNA damage response; part of DNA replication
Child terms with annotated genes: translesion synthesis (19)
